Organism: Danio rerio
Source: Gene Ontology annotations
Aspect: molecular function
Evidence codes: IBA biological aspect of ancestor

Shown not to apply (1):
- pgm5: enables, IBA

GO term: phosphoglucomutase activity
Catalysis of the reaction: alpha-D-glucose 1-phosphate = alpha-D-glucose 6-phosphate.
Identifier: GO:0004614
Parent terms: is a intramolecular phosphotransferase activity
